# UUGGUCC

Organism: Rattus norvegicus
Source: miEAA, miRBase Seed family mature

microRNAs (2):
rno-miR-133a-3p, rno-miR-133b-3p
